Organism: Rattus norvegicus
Source: Gene Ontology annotations
Aspect: biological process
Further genes annotated only to more specific terms: 571
Evidence codes: IDA direct assay; IEA electronic annotation; ISO sequence orthology

Genes annotated directly (10):
- Apoe (apolipoprotein E): involved in, ISO
- Gba1 (glucosylceramidase beta 1): acts upstream of or within, ISO
- Edn1 (endothelin 1): involved in, IEA; ISO
- Ednrb (endothelin receptor type B): involved in, IEA; ISO
- Prpf18 (pre-mRNA processing factor 18): involved in, IDA PMID:10924366
- Ldlr (low density lipoprotein receptor): involved in, ISO
- Prkca (protein kinase C, alpha): involved in, IEA
- Fmr1 (fragile X messenger ribonucleoprotein 1): involved in, IEA
- Axin1 (axin 1): acts upstream of or within, ISO
- Pirb (paired Ig-like receptor B): involved in, ISO

GO term: negative regulation of protein metabolic process
Any process that stops, prevents, or reduces the frequency, rate or extent of chemical reactions and pathways involving a protein.
Identifier: GO:0051248
Synonyms: down regulation of cellular protein metabolic process; down regulation of protein metabolic process; down-regulation of cellular protein metabolic process; down-regulation of protein metabolic process; downregulation of cellular protein metabolic process; downregulation of protein metabolic process
Parent terms: is a negative regulation of macromolecule metabolic process; is a regulation of protein metabolic process
Regulates: negatively regulates protein metabolic process
Child terms with annotated genes: negative regulation of translation (233); negative regulation of protein modification process (122); negative regulation of granulocyte macrophage colony-stimulating factor production (1); negative regulation of hepatocyte growth factor production (2); negative regulation of protein catabolic process (148); negative regulation of proteolysis (65); negative regulation of hemoglobin biosynthetic process (1); negative regulation of lipoprotein metabolic process (3); negative regulation of amyloid precursor protein catabolic process (40); negative regulation of glycoprotein metabolic process (28); negative regulation of protein maturation (24); negative regulation of amyloid fibril formation (12)
